NONHSAG029275
Homo sapiens, miEAA, NPInter mature

microRNAs (26):
- hsa-miR-219a-5p
- hsa-miR-299-3p
- hsa-miR-149-3p
- hsa-miR-140-3p
- hsa-miR-499a-3p
- hsa-miR-22-3p
- hsa-miR-335-3p
- hsa-miR-216a-3p
- hsa-miR-6088
- hsa-miR-1224-3p
- hsa-miR-3064-3p
- hsa-miR-217-5p
- hsa-miR-6504-3p
- hsa-miR-1197
- hsa-miR-93-3p
- hsa-miR-143-3p
- hsa-miR-4770
- hsa-miR-519d-3p
- hsa-miR-31-5p
- hsa-miR-665
- hsa-miR-106a-3p
- hsa-miR-1298-5p
- hsa-miR-433-3p
- hsa-miR-526b-3p
- hsa-miR-106b-3p
- hsa-miR-20b-3p
